WAY-628601
Homo sapiens, Probes & Drugs

Targets (10):
- CASP1 (caspase 1): biochemical pActivity 4.8
- CASP7 (caspase 7): biochemical pActivity 4.8
- FBXO3 (F-box protein 3): biochemical pActivity 5.4
- KDM4E (lysine demethylase 4E): biochemical pActivity 4.45
- KMT2A (lysine methyltransferase 2A): biochemical pActivity 4.45
- MAPK1 (mitogen-activated protein kinase 1): biochemical pActivity 4.4
- MAPT (microtubule associated protein tau): biochemical pActivity 5.0
- MEN1 (menin 1): biochemical pActivity 4.45
- MEX-5: biochemical pActivity 4.22
- POLB (DNA polymerase beta): biochemical pActivity 4.1
